# CRYZ

Organism: Homo sapiens
Source: miEAA, miRTarBase mature

microRNAs (12):
hsa-miR-1261, hsa-miR-1296-5p, hsa-miR-26b-5p, hsa-miR-323b-3p, hsa-miR-3681-5p, hsa-miR-376b-5p, hsa-miR-376c-5p, hsa-miR-3973, hsa-miR-520g-3p, hsa-miR-520h, hsa-miR-6507-3p, hsa-miR-6849-5p
